PBX1 (PBX homeobox 1)
Homo sapiens, ChEA3 tissue library, breast

Content: genes co-expressed with the factor in samples of this tissue

Co-expressed genes (299):
MRTFB, ARFGEF3, ARHGAP32, ASH1L, TRPS1, ELAPOR1, CERS6, AFF3, DLG3, BICRAL, ZNF652, ERBB3, SPG11, ZBTB41, MTCL2, HACD3, RALGAPA1, UBN2, VAV3, RALGPS1, TMEM268, TTC6, PATJ, PLEKHA6, ERBB4,
SLC39A11, MAGI3, EFHD1, PHF8, ARHGEF38, NCOA1, TULP4, NCOA2, DDX17, CLMN, ADAR, LRBA, SERTAD4, PHC3, ZBTB37, POGZ, ZNF91, ZNF704, NF1, TTC39A, SLC2A10, FOXA1, ZNF552, GPR160, DOP1B,
ARID2, ATP8B1, HID1, GAB1, LDLRAD4, VPS13D, SEC16A, HEATR5B, CH17-64J14.4, TMEM254, USF3, GATAD2B, RAB11FIP4, CREB3L4, FRS2, MIA3, RP11-1023L17.1, ARFGEF1, SOX13, MGAT4A, TGFB3, LRIG1, SNX27, DACH1, SP1,
DDX3P1, FAM234B, TCEA3, ENPP5, OR52N3P, RAPGEF5, PPFIBP2, SHANK2, MYB, LONRF2, ARFGEF2, ZNF33A, RORC, KIAA0319L, ZKSCAN1, TC2N, ZNF43, HCAR1, ZNF609, TBC1D9, RBM47, DDI2, LMX1B, TTC3, CTNND1,
ARHGAP35, RREB1, ARID1B, CCDC6, FNBP1L, NEBL, AFTPH, CEP350, ARSD, TP53I11, R3HDM2, TOX3, FRY, SLC44A4, DNALI1, BCL9, TSPAN13, VPS13B, NCOA6, OCLN, SNX13, NFIA, SLC35A3, RP11-71C5.2, ACTG1P21,
TESMIN, DENND11, ALMS1, PEX1, ERGIC1, LATS1, MTA3, C1QTNF3-AMACR, KAT6A, TDRD5, ACVR1B, KDM3B, KANSL1, SAMD12, ZNF641, TNRC6C, ATOSA, INTS3, BPTF, COBL, CD46, STRBP, ATF7IP, FARP1, ARHGEF11,
ZNF680, LRRC37A2, YY1AP1, MON2, ZNF117, RP11-124L9.2, KAT6B, TAOK1, STAU2, ZNF736, HERC1, AC142525.1, HELZ, PSMD10P1, ZMIZ1, RERG, PROB1, DNAH5, EEF2K, HHAT, CMYA5, WDFY3, TRIM3, FAM174B, IQCE,
RP11-2G17.1, PPP2R5A, MED13L, BMPR2, SPTLC2, TMEM144, CREBBP, CAPN13, CASD1, LONP2, GASK1B, ZNF587B, NOTCH2NLA, USP30, DYRK1A, SHTN1, OR52P1, HECTD2, KIAA1217, UBAP2L, RP11-927P21.12, CLSTN2, MCF2L, TRAPPC9, SRARP,
MAP3K1, SLC1A4, DCAF10, MARF1, PHF12, MDM4, CGN, MTRNR2L8, ATP8A1, EIF4EBP2, RAB5B, MYEF2, RAB6C, CELSR1, PRDM2, THSD4, ARRB1, ICA1, CASZ1, SMG1, CHDH, SPINK8, SMARCA2, CNNM4, TNRC18P1,
MYO6, ZC3H11A, AC005077.14, MTRNR2L11, TFAP2B, ZNF528, TOB1, RP11-287J9.1, XBP1, ZNF24, MEGF9, RP11-1264N5.1, OTUD7B, FAAH2, RCOR3, POTEI, KIAA0040, HIVEP1, LRRC37A3, WDR26, RALGPS2, AUTS2, NHSL2, DUSP16, WNK1,
COPA, HECTD4, CPEB4, USP54, INO80D, IRF2BP2, DCAF8, CBX5, POLI, EFCAB14, RAB11FIP1, GPD1L, RP11-747H7.1, SPICE1, LGALS8, PPP1R12B, LIG3, RAB3D, IRX5, TMTC4, HS6ST3, CYP4Z2P, ATF7, AR, ADGRV1,
RP11-274B21.1, MSI2, SGK3, ADNP, TAPT1, DMXL1, POU2F1, THRB, TM4SF18, ZNF107, ERV3-1, SRCAP, NSD3, RP11-352B15.5, GOLPH3L, STAM2, RP1-283E3.4, RAB25, ZNF518A, KIAA0232, RELCH, TPD52, PLPP5, FBXL20
